Organism: Mus musculus
Source: Mouse Genome Informatics, Mammalian Phenotype annotations of single-gene genotypes

Genes whose perturbation gives this phenotype (1):
- Pax2 (paired box 2): Pax2<tm1Pgr>/Pax2<tm1Pgr> PMID:8575306

Phenotype: abnormal intermediate mesoderm morphology
any anomaly of the band of mesoderm located between the segmented paraxial mesoderm and the lateral plate mesoderm, that develops into the nephrogenic cord
Identifier: MP:0010118
Synonyms: intermediate cell mass
Parent terms: is a abnormal mesoderm morphology
